Organism: Danio rerio
Source: Gene Ontology annotations
Aspect: biological process
Evidence codes: IBA biological aspect of ancestor

Genes annotated directly (3):
- eps8l1b (EPS8 signaling adaptor L1b): involved in, IBA
- eps8l3a (EPS8 signaling adaptor L3a): involved in, IBA
- eps8l3b (EPS8 signaling adaptor L3b): involved in, IBA

GO term: positive regulation of ruffle assembly
Any process that activates or increases the frequency, rate or extent of ruffle assembly.
Identifier: GO:1900029
Synonyms: positive regulation of membrane ruffle formation; positive regulation of membrane ruffling; up regulation of membrane ruffle formation; up regulation of membrane ruffling
Parent terms: is a positive regulation of plasma membrane bounded cell projection assembly; is a regulation of ruffle assembly
Regulates: positively regulates ruffle assembly
